positive regulation of plasma cell differentiation (GO:1900100)
Homo sapiens, miEAA, GO Annotations indirect mature

microRNAs (20):
hsa-miR-214-3p, hsa-miR-320c, hsa-miR-106a-5p, hsa-miR-484, hsa-miR-127-3p, hsa-miR-19a-3p, hsa-let-7c-5p, hsa-miR-34a-5p, hsa-miR-625-3p, hsa-miR-93-5p, hsa-miR-181c-5p, hsa-miR-98-5p, hsa-miR-155-5p, hsa-miR-125a-3p, hsa-miR-30a-3p, hsa-miR-503-3p, hsa-miR-194-5p, hsa-miR-124-3p, hsa-let-7i-5p, hsa-miR-320a-3p
